Organism: Homo sapiens
Source: Probes & Drugs

Targets (12):
- CDK7 (cyclin dependent kinase 7): biochemical pActivity 5.4
- MAP4K4 (mitogen-activated protein kinase kinase kinase kinase 4): biochemical pActivity 6.0
- CDK9 (cyclin dependent kinase 9): biochemical pActivity 6.0
- CDK5 (cyclin dependent kinase 5): biochemical pActivity 6.3
- DYRK1A (dual specificity tyrosine phosphorylation regulated kinase 1A): biochemical pActivity 6.9
- CLK2 (CDC like kinase 2): biochemical pActivity 5.7
- LRRK2 (leucine rich repeat kinase 2): biochemical pActivity 6.0
- CLK4 (CDC like kinase 4): biochemical pActivity 7.6
- CDK8 (cyclin dependent kinase 8): biochemical pActivity 6.5
- DYRK1B (dual specificity tyrosine phosphorylation regulated kinase 1B): biochemical pActivity 7.3
- ROCK1 (Rho associated coiled-coil containing protein kinase 1): biochemical pActivity 6.5
- ACVR1 (activin A receptor type 1): biochemical pActivity 6.2

Compound: PD242804
